Organism: Mus musculus
Source: miEAA, miRPathDB GO Molecular function mature

microRNAs (1):
mmu-miR-210-3p

microRNA set: protein self-association
